Cell type: Schwann cells, Digit tip
Species: Mus musculus
Database: singleCellBase
Papers: Acquisition of a Unique Mesenchymal Precursor-like Blastema State Underlies Successful Adult Mammalian Digit Tip Regeneration | Cellular Heterogeneity and Lineage Restriction during Mouse Digit Tip Regeneration at Single-Cell Resolution
Tissue: Digit tip

Markers, PMID 31902657 (3):
- Plp1 (proteolipid protein (myelin) 1)
- Sox10 (SRY (sex determining region Y)-box 10)
- Sox2 (SRY (sex determining region Y)-box 2)

Markers, PMID 32097654 (3):
- Mbp (myelin basic protein)
- Plp1 (proteolipid protein (myelin) 1)
- Scn7a (sodium channel, voltage-gated, type VII, alpha)
